GO term: protein prenyltransferase activity
Species: Candidozyma auris
Database: Gene Ontology annotations
Description: Catalysis of the covalent addition of an isoprenoid group such as a farnesyl or geranylgeranyl group via thioether linkages to a cysteine residue in a protein.
Identifier: GO:0008318
Parent terms: is a prenyltransferase activity; is a catalytic activity, acting on a protein
Aspect: molecular function
Evidence codes: IEA electronic annotation

Genes annotated directly: enables, IEA (7):
B9J08_000306, B9J08_001668, B9J08_001965, B9J08_001994, B9J08_005531, CJI97_002185, CJI97_005612
